Organism: Homo sapiens
Source: Enrichr library Rummagene signatures
Set type: gene sets mined from supplementary tables of open-access papers
Resource: https://rummagene.com/

Labelled down (245):
PRKCG, PNLIPRP1, PEAK1, RNF17, TCF7L1, ARHGAP29, ZEB1, AASS, FXR1, CNOT1, WNT11, DRC9, FOS, GNAI3, FBXO4, FN3KRP, VAX2, CPN2, NANOS3, FAM220BP, IL1B, RASSF8, BCL6B, SANBR, CBX8,
SMARCA1, KLRC4-KLRK1, LCE3C, SULF1, SLC27A1, SLC30A4, HNRNPH1, CEP19, CCBE1, OTUD5, MYRFL, CCNF, TGFBR2, SERPINE2, GFPT2, NEK11, TLR4, CYP1B1, ST3GAL5, HEATR3, OR52H1, PRPF18, AFM, ANPEP, CRAMP1,
TMEFF1, AXL, MAP3K12, AOX1, ETV1, MNDA, ETNK2, CAMTA2, MAP1B, ANTXR2, XIRP2, RNF144B, HEMGN, TRAF5, FAP, DOCK11, ADRA1B, LCE3D, CAP2, MMEL1, SRGN, CPLX3, KIF20B, SRGAP1, LGALS1,
INSIG2, FBLN5, DNER, CDH11, FAM220A, CCN1, DKK4, FUS, LAPTM5, VCAN, MLLT11, OAT, FGF4, FAT4, S100A16, FBN2, CDH4, LHFPL6, LRRC58, NRG1, NAV2, TMEM115, LECT2, C3AR1, ABCC9,
PNMA8A, DKK1, DCN, SAP30L, XPO1, PRELP, LTBP1, DALRD3, LRRK2, ARHGEF17, GPR119, ABCA6, CERK, BNIP3L, SPARC, DPF3, UTRN, LIN52, TAS2R10, CPNE6, NINJ2, ALOX5AP, PYHIN1, RNF180, OGFOD1,
PDZD4, UNC45B, TSKS, DAW1, PLA2R1, CCDC80, SERPINB3, WNT5A, RPS6KA2, TJP1, OTUD7A, UNC5D, TMEM156, CDKL2, ABLIM3, C5, DOK6, GRAMD1B, ITGA3, MACROH2A1, CENPC, AS3MT, ZMIZ2, SKP2, ARID5B,
TSPAN18, OR5M8, FLI1, UBAP1, AP5B1, ERCC6L, FAM186B, FBN1, TREX2, NFKBIZ, SLCO2A1, BTF3, BRDT, SAT1, IL7R, SERPINE1, IL6, SHARPIN, LCE3B, AKAP12, ADGRG2, F2R, PAK3, EPGN, AHCTF1,
LCE3A, CADM3, NTNG2, ELF5, DPYD, KLF7, RASGEF1C, BCR, TGFB2, S100A8, DNAJC28, OXT, SLCO1A2, RTN1, CDH6, GPR22, TEX29, FN1, STK4, LETMD1, SRPX2, ASIC4, IGFBP7, EREG, VIM,
FAM3D, MAN1A1, PPM1E, PIRT, KLRK1, CNOT7, MSRB3, MFAP5, PEX11G, LIPK, FBXL2, PDIA6, LCE3E, PDPN, SLITRK6, PRRC2C, NT5E, RPH3AL, AATF, TFPI, MAPK4, TNFAIP3, PTGS2, COX11, N4BP2,
TRMT10A, SHROOM2, SERPINB4, NAV3, MSANTD3-TMEFF1, NRP1, EFEMP1, DLX4, DUSP6, CAMK4, ANKS1B, VAX1, HCAR1, CRIM1, RGL1, SNX13, POPDC1, RASA3, NECTIN3, CDC73

Set: PMC9301135-DataSheet1.xlsx-down Genes After TF pertrubatio-Unnamed 12
Study: PMC9301135
